# alanine transmembrane transporter activity

Organism: Homo sapiens
Source: Harmonizome dataset GO Molecular Function Annotations 2023
Set type: molecular function
Association: gene-molecular function associations from curated gene annotations
Measurement: association by literature curation

Catalysis of the transfer of alanine from one side of a membrane to the other. Alanine is 2-aminopropanoic acid. (Gene Ontology, GO_0022858)

Genes (15):
SFXN1, SLC1A4, SLC36A1, SLC36A2, SLC36A3, SLC36A4, SLC38A1, SLC38A2, SLC38A3, SLC38A4, SLC38A5, SLC3A2, SLC6A14, SLC6A6, SLC7A8

Link: http://amigo.geneontology.org/amigo/term/GO:0022858
